Organism: Sus scrofa
Source: Gene Ontology annotations
Aspect: biological process
Evidence codes: IEA electronic annotation

Genes annotated directly (1):
- TLK2 (tousled like kinase 2): involved in, IEA

Further genes annotated to more specific terms (25):
- TACC1 (transforming acidic coiled-coil containing protein 1)
- ACTR1A (actin related protein 1A)
- LMNB1 (lamin B1)
- A0A5G2QZ41
- DCTN3 (dynactin subunit 3)
- TACC2 (transforming acidic coiled-coil containing protein 2)
- SUN1 (Sad1 and UNC84 domain containing 1)
- CAPZB (capping actin protein of muscle Z-line subunit beta)
- ACTR1B (actin related protein 1B)
- DCTN6 (dynactin subunit 6)
- CAPZA1 (capping actin protein of muscle Z-line subunit alpha 1)
- SYNE2 (spectrin repeat containing nuclear envelope protein 2)
- DCTN1 (dynactin subunit 1)
- A0A5G2R996
- ACTB (actin beta)
- DCTN4 (dynactin subunit 4)
- SYNE3 (spectrin repeat containing nuclear envelope family member 3)
- CLMN (calmin)
- TMEM201 (transmembrane protein 201)
- LMNA (lamin A/C)
- DCTN5 (dynactin subunit 5)
- DYNC1H1 (dynein cytoplasmic 1 heavy chain 1)
- PCM1 (pericentriolar material 1)
- ACTR10 (actin related protein 10)
- DCTN2 (dynactin subunit 2)

GO term: nucleus localization
Any process in which the nucleus is transported to, and/or maintained in, a specific location within the cell.
Identifier: GO:0051647
Synonyms: cell nucleus localization; establishment and maintenance of nucleus localization; localization of nucleus; nucleus localisation
Parent terms: is a organelle localization
Child terms with annotated genes: nuclear migration (25)
